negative regulation of compound eye retinal cell apoptotic process
Rattus norvegicus, Gene Ontology annotations

Any process that stops, prevents or reduces the frequency, rate or extent of compound eye retinal cell apoptotic process.

Identifier: GO:1901693
Synonyms: down regulation of compound eye retinal cell apoptotic process; down-regulation of compound eye retinal cell apoptotic process; downregulation of compound eye retinal cell apoptotic process
Parent terms: is a negative regulation of apoptotic process; is a regulation of compound eye retinal cell apoptotic process
Regulates: negatively regulates compound eye retinal cell apoptotic process
Aspect: biological process
Evidence codes: IDA direct assay

Genes annotated directly (1):
- Ptger2 (prostaglandin E receptor 2): involved in, IDA PMID:19524109
